Compound: TOLAZOLINE HYDROCHLORIDE
Species: Homo sapiens
Database: DGIdb

Targets (9):
- ADRA1A (adrenoceptor alpha 1A): inhibitor; ChEMBL
- ADRA1B (adrenoceptor alpha 1B): inhibitor; ChEMBL
- ADRA2B (adrenoceptor alpha 2B): inhibitor; ChEMBL
- HRH1 (histamine receptor H1): agonist; ChEMBL
- TAAR1 (trace amine associated receptor 1): DTC
- ADRA2A (adrenoceptor alpha 2A): inhibitor; ChEMBL
- HRH2 (histamine receptor H2): agonist; ChEMBL
- ADRA2C (adrenoceptor alpha 2C): inhibitor; ChEMBL
- ADRA1D (adrenoceptor alpha 1D): inhibitor; ChEMBL
